Organism: Rattus norvegicus
Source: Rat Genome Database disease ontology annotations
Evidence codes: ISO sequence orthology

Genes annotated directly (5):
- Tnfrsf1a (TNF receptor superfamily member 1A): ISO PMID:17389501
- Tnf (tumor necrosis factor): ISO PMID:17389501; ISO PMID:22072377
- Il10 (interleukin 10): ISO PMID:23415673
- RT1-CE13 (RT1 class I, locus CE13): ISO PMID:11564593
- Ripk3 (receptor-interacting serine-threonine kinase 3): ISO PMID:29853772

Disease: cytomegalovirus retinitis
A retinitis that has material basis in Cytomegalovirus.
Identifier: DOID:0080160
Synonyms: CMV retinitis; cytomegaloviral retinitis
Parent terms: is a retinitis; is a Viral Eye Infections; is a Cytomegalovirus Infections
